# M15.54

Organism: Homo sapiens
Source: BloodGen3 blood transcription modules
Method: co-expression across 16 blood transcriptome conditions

Genes (26):
- AMMECR1 (AMMECR nuclear protein 1)
- CAND1 (cullin associated and neddylation dissociated 1)
- CHKA (choline kinase alpha)
- ELP5 (elongator acetyltransferase complex subunit 5)
- ESD (esterase D)
- FBLN5 (fibulin 5)
- FLJ20444
- HELQ (helicase, POLQ like)
- IFT43 (intraflagellar transport 43)
- ISOC1 (isochorismatase domain containing 1)
- KTI12 (KTI12 chromatin associated homolog)
- LACTB2 (lactamase beta 2)
- LOC648470
- HS.572538
- MGA (MAX dimerization protein MGA)
- NAPEPLD (N-acyl phosphatidylethanolamine phospholipase D)
- OSBPL5 (oxysterol binding protein like 5)
- PON2 (paraoxonase 2)
- RABL6 (RAB, member RAS oncogene family like 6)
- RBBP9 (RB binding protein 9, serine hydrolase)
- RHNO1 (RAD9-HUS1-RAD1 interacting nuclear orphan 1)
- RNF170 (ring finger protein 170)
- SLC25A26 (solute carrier family 25 member 26)
- TOB2 (transducer of ERBB2, 2)
- ZNF318 (zinc finger protein 318)
- ZNF706 (zinc finger protein 706)

Module aggregate: A2
